Organism: Drosophila melanogaster
Source: Gene Ontology annotations
Aspect: biological process
Evidence codes: IBA biological aspect of ancestor; IEA electronic annotation; IMP mutant phenotype

Genes annotated directly (3):
- CG7564 (uncharacterized protein): involved in, IEA; IBA
- hfp (half pint): involved in, IMP PMID:11879639; IBA
- CG3198 (uncharacterized protein): involved in, IEA; IBA

Genes annotated directly: involved in, IBA (4):
- bru1 (bruno 1)
- bru2 (bruno 2)
- bru3 (bruno 3)
- Secp43 (tRNA Selenocysteine associated protein)

Further genes annotated to more specific terms (13):
su(w[a]), CG9667, snRNA:U1:82Eb, Slu7, snRNA:U1:95Cc, snRNA:U1:95Cb, Prp39, snRNA:U4atac, snRNA:U1:95Ca, snRNA:U6atac, snRNP-U1-C, snRNA:U1:21D, snRNA:U11

GO term: mRNA splice site recognition
Selection of a splice site by components of the assembling spliceosome.
Identifier: GO:0006376
Parent terms: is a protein-RNA complex assembly; part of spliceosomal complex assembly
Child terms with annotated genes: mRNA 3'-splice site recognition (2); mRNA 5'-splice site recognition (11)
